Organism: Homo sapiens
Source: ChEA3 tissue library, innate immunity
Content: genes co-expressed with the factor in samples of this tissue

Co-expressed genes (300):
SHLD3, IDNK, CLYBL, AC104532.2, ERG28, TATDN1, TMA16, RP11-1021N1.1, ZNF43, PNPLA3, C2orf69, SDR39U1, INHCAP, CWC15, COMMD2, NPAT, TSLIG2, NUDT8, TMED4, ING2, STX16, ZNF713, XXBAC-BPG181M17.5, PMS2P4, C11orf58,
ZHX1-C8orf76, EMC7, BOLA2B, NTNG1, SMUG1, SUGT1P3, MED31, ATG4C, UBA3, FKBP7, GOPC, THAP7, CSTF1, ANKRD39, SRD5A3, PCBD1, PDCD2L, RCE1, RNASEL, HCG4P5, UQCR10, MOK, SIGLEC17P, UBXN8, SMIM7,
EPM2A, CTDSPL2, ERCC3, RNF121, ZDHHC21, ALG1, ZBTB49, BSG, NCBP2AS2, ALDH4A1, IVNS1ABP, HMGN2P4, FAM174C, HIBCH, TSPAN12, PPP2R1B, SNHG33, CEP43, LRRC47, TNNI2, RP11-613M10.9, MAP10, STRA13, PMS1, CRIPT,
C9orf85, ISCU, PIP5KL1, TOR1A, AC000367.1, PCYOX1, AC018755.18, ALDH1B1, LIN54, CNNM3, RAB11A, ANOS2P, SNAPC5, SLC39A9, DPCD, RRAS, FDX1, HSPA14, QPCT, SCAMP3, RPP14, EGLN1P1, STBD1, NAXE, SETD9,
MESD, VAMP3, TMSB4XP4, HEATR3, PSMG2, ZNF737, SH3RF2, TMEM14B, AC027612.6, SPATA20, ABCC6P1, WDFY1, ZNF420, CRLF3, ABHD14A-ACY1, MED29, MCAM, DUSP28, VPS33B, MED8, GTF2H1, PDHB, MIPEPP3, TMEM35B, ZNF35,
UBE2L5, CCDC7, DEMA1, INTS15, MRS2, TTI1, ARV1, DZANK1, RAB8A, SUMF2, PFDN2, RP11-43F13.1, EIF1AY, IMP3, CCDC25, MTBP, MRGPRF, MMGT1, CTD-3092A11.1, EMC1, ABCC11, PIP4P2, RARS1, CDK2AP2, ZNF343,
CDIP1, SIGLEC11, GOLGA8DP, ADK, CTSV, GOLGA8EP, AMDHD1, LSM2, IER3IP1, TIMM10B, IPO5P1, DEPDC7, GSTT1, SLC35B1, CFAP68, PLEKHA3, MBIP, GOT2, ANGEL1, NOP16, RP11-605F14.2, FKBP1C, TCEAL1, AC069368.3, PIK3R1,
SWSAP1, C15orf61, SCIMP, CCDC34, URI1, RP11-554D14.2, AIG1, G6PC3, POLM, SLC35D1, LRRC37A5P, LRPAP1, GINM1, PREB, ATG12, DRG2, NUBPL, FA2H, ZNF821, AP1S1, CTSO, TXNDC9, MPC1, PIGBOS1, IGFBP6,
NSUN4, ACTR1B, ANKRA2, NDUFAF6, NTAQ1, RSPH3, DPH3, LACTB2, SNURF, MS4A4A, SIGLEC7, MTCO1P15, TET2, GPR143, GLYCTK, AAMP, SPIN2B, FDX2, ARCN1, HINT2, CAAP1, RPL7AP13, RP11-66B24.3, IGHVIII-67-2, AC009161.1,
RP11-25D10.1, RP11-101B14.4, RP11-80N2.2, RP11-440D17.1, TUBB4BP5, RP11-275O4.4, CT47A10, CT47A2, CT47A3, CT47A4, CT47A5, CT47A8, CT47A9, DEFB112, RP11-359P18.2, RP5-1021I20.7, RP11-413N13.1, RP11-359P18.8, RP11-324E6.4, RP13-146A14.1, IGKV1-35, MTND4LP19, RP11-432M8.10, RP11-598F17.2, AC063956.1,
AC063956.2, RP11-568A7.1, RP11-744J10.2, LCE4A, RP11-74M13.3, CTD-2526A2.5, YME1L1P1, RP11-183E24.1, RP11-726G23.11, AC004022.7, AC087651.1, CLUHP2, TP53TG3HP, RBBP4P6, RP4-668E10.2, RP1-140K8.3, RP11-163I18.2, CTD-2151A2.3, RP11-363G10.3, RP4-710L4.2, CDY14P, CDY23P, NCSTNP1, RP11-21I4.4, SPRR2C,
USP9YP17, TOMM22P6, CYP3A54P, AC009969.1, RP11-472F19.1, RP1-81D8.4, DEFB133, RP5-1014O16.9, RP11-265D19.8, HNRNPDLP1, RP11-1008M1.1, RP11-292K15.1, ZNF519P2, DLGAP5P1, RP11-37O16.8, USP9YP1, DEFB117, MTCO1P52, RP11-134C1.1, COX6CP5, DEFB106A, AC005042.3, AC063976.2, RP11-42L13.2, RP11-467L19.6

Transcription factor: ZNF708 (zinc finger protein 708)
